# regulation of leukocyte cell-cell adhesion

Organism: Canis lupus familiaris
Source: Gene Ontology annotations
Aspect: biological process
Evidence codes: IEA electronic annotation; ISS sequence or structural similarity

Any process that modulates the frequency, rate or extent of leukocyte cell-cell adhesion.

Genes annotated directly (1):
- FUT9 (fucosyltransferase 9): involved in, ISS; IEA

Genes annotated directly: involved in, IEA (4):
- FUT7 (fucosyltransferase 7)
- JAK3 (Janus kinase 3)
- BCL6 (BCL6 transcription repressor)
- FUT4 (fucosyltransferase 4)

Further genes annotated to more specific terms (185):
A0A8I3NB07, A0A8I3P4A1, A0A8I3P6S7, A0A8I3P6W8, A0A8I3PB96, A0A8I3PDV7, A0A8I3PTF6, A0A8I3PWS3, A0A8I3Q620, A0A8I3QCF9, A0A8I3QZI7, A0A8I3RXZ7, A0A8I3S0A6, A0A8I3S5W6, ABL1, ADTRP, AIF1, ALOX5, AMBRA1, ANXA1, AP3B1, ARG1, ASCL2, ASS1, B2M,
BMI1, BMP4, BRD2, BTLA, CARD11, CAV1, CBL, CCL21, CCL28, CCR2, CCR7, CD27, CD274, CD276, CD28, CD40LG, CD5, CD6, CD69, CD80, CD86, CEBPB, CHST2, CRTAM, CSK,
CTLA4, CTSG, CXCL12, DAPL1, DLA-DQA1, DLA-DRB1, DOCK8, DUSP10, DUSP3, EP300, EPHA4, FADD, FBXO38, FGL1, FOXJ1, FOXO3, FOXP3, GATA3, GCNT1, GLI3, GLMN, HAS2, HAVCR2, HLA-DMA, HLA-DMB,
HLA-DOA, HLA-DQB2, HMGB1, HSPD1, HSPH1, ICOS, ICOSLG, IGF2, IGFBP2, IHH, IL12A, IL12B, IL12RB1, IL15, IL18, IL1A, IL1B, IL2, IL21, IL23A, IL2RA, IL36B, IL4, IL4I1, IL6,
IRAK1, IRF1, JAK2, KLHL22, LAG3, LAX1, LCK, LEP, LGALS3, LGALS9, LOC106559612, LOC119868972, LOC119875990, LOC484314, LOC485809, LOC607055, LOC609523, LOXL3, MALT1, MIA3, NCK1, NCK2, NFAT5, NFKBIZ, NKAP,
NR4A3, PAG1, PCK1, PDCD1LG2, PLA2G2D, PLA2G2F, PLA2G5, PRKAA1, PRKAR1A, PRKCZ, PRNP, PTPN22, PTPRC, PYCARD, RAG1, RARA, RASAL3, RASGRP1, RC3H1, RC3H2, RELA, RHOH, SART1, SDC4, SELE,
SIRPA, SKAP1, SLAMF1, SMAD7, SOCS5, SOX12, SOX4, ST3GAL4, STAT5A, TBX21, TFRC, TGFB1, TGFBR2, TIGIT, TIPE2, TMEM131L, TNF, TNFRSF13C, TNFRSF14, TNFRSF21, TNFSF14, TNFSF4, VAV1, VSIG4, VSIR,
VTCN1, WNK1, XBP1, YWHAG, ZAP70, ZBTB16, ZBTB7B, ZMIZ1, ZP3, ZP4

Identifier: GO:1903037
Synonyms: regulation of leukocyte adhesion; regulation of leukocyte cell adhesion
Parent terms: is a regulation of cell-cell adhesion
Regulates: regulates leukocyte cell-cell adhesion
Child terms with annotated genes: regulation of monocyte aggregation (2); negative regulation of leukocyte cell-cell adhesion (70); positive regulation of leukocyte cell-cell adhesion (133); regulation of leukocyte adhesion to vascular endothelial cell (16); regulation of T cell costimulation (1)
